# carboxylic ester hydrolase activity

Organism: Rattus norvegicus
Source: Gene Ontology annotations
Aspect: molecular function
Evidence codes: IBA biological aspect of ancestor; IEA electronic annotation; ISO sequence orthology; TAS traceable author statement

Catalysis of the hydrolysis of a carboxylic ester bond.

Genes annotated directly (5):
- Abhd8 (abhydrolase domain containing 8): enables, IBA
- Abhd11 (abhydrolase domain containing 11): enables, IBA
- Ces1d (carboxylesterase 1D): enables, IEA; ISO
- Ces1e (carboxylesterase 1E): enables, TAS PMID:7961958; IEA
- Abhd5 (abhydrolase domain containing 5, lysophosphatidic acid acyltransferase): enables, IBA

Genes annotated directly: enables, IEA (40):
- Aadacl2fm2 (AADACL2 family member 2)
- AABR07034648.1
- Nceh1 (neutral cholesterol ester hydrolase 1)
- Pnliprp2 (pancreatic lipase related protein 2)
- Liph (lipase H)
- Ces2h (carboxylesterase 2H)
- Ces1dl1 (carboxylesterase 1D like 1)
- Ces1c (carboxylesterase 1C)
- Pnlip (pancreatic lipase)
- Ces2j (carboxylesterase 2J)
- Pla1a (phospholipase A1 member A)
- Aadacl4fm1 (AADACL4 family member 1)
- Aadacl2 (arylacetamide deacetylase-like 2)
- Ces5a (carboxylesterase 5A)
- Aadacl3 (arylacetamide deacetylase-like 3)
- Cesl1 (carboxylesterase-like 1)
- Lcat (lecithin cholesterol acyltransferase)
- Ces2f (carboxylesterase 2F)
- Aadac (arylacetamide deacetylase)
- Ces4a (carboxylesterase 4A)
- Ces2g (carboxylesterase 2G)
- Pnliprp1 (pancreatic lipase-related protein 1)
- Aadacl2fm3 (AADACL2 family member 3)
- Ces1a (carboxylesterase 1A)
- Ces2i (carboxylesterase 2I)
- Aadacl4fm3l1 (AADACL4 family member 3 like 1)
- Ces2c (carboxylesterase 2C)
- Ces2el1 (carboxylesterase 2E like 1)
- Cel (carboxyl ester lipase)
- Ces1f (carboxylesterase 1F)
- Ces2b (carboxyesterase 2B)
- Ces2a (carboxylesterase 2A)
- Aadacl2l (arylacetamide deacetylase-like 2 like)
- Ces2 (carboxylesterase 2)
- Aadacl2fm2l1 (AADACL2 family member 2 like 1)
- Lipc (lipase C, hepatic type)
- Lpl (lipoprotein lipase)
- Lipi (lipase I)
- Lipg (lipase G, endothelial type)
- Ces2e (carboxylesterase 2E)

Further genes annotated to more specific terms (115):
Aars1, Aars2, Aarsd1, Abhd1, Abhd10, Abhd12, Abhd12b, Abhd15, Abhd16a, Abhd16b, Abhd2, Abhd3, Abhd4, Abhd6, Ache, Adprs, Adtrp, Aig1, Aldh2, Aoah, Apmap, Aspg, Bche, Bphl, Ca1,
Ca2, Dagla, Daglb, Ddhd2, Dgat1, Dph7, Dtd1, Dtd2, Enpp2, Ephx1, Etf1, Faah, Gde1, Gdpd1, Gdpd3, H6pd, Iars1, Iars2, Lars1, Lars2, Ldah, Lipa, Lipe, Lipf, Lipj,
Lipo1, Lypla1, Lypla2, Macrod1, Mgll, Mrpl58, Ndst1, Ndst2, Ndst3, Notum, Oard1, Oc90, Ovca2, Pafah1b2, Pafah1b3, Pafah2, Pgls, Pla2g10, Pla2g12a, Pla2g12b, Pla2g15, Pla2g1b, Pla2g2a, Pla2g2c, Pla2g2d,
Pla2g2e, Pla2g2f, Pla2g3, Pla2g4a, Pla2g4b, Pla2g4c, Pla2g4d, Pla2g4e, Pla2g4f, Pla2g5, Pla2g6, Pla2g7, Plaat1, Plaat3, Plaat5, Plb1, Pnpla2, Pnpla3, Pnpla4, Pnpla5, Pnpla6, Pnpla7, Pnpla8, Pon1, Pon2,
Pon3, Ppme1, Prdx6, Proca1, Prorsd1, Ptrh1, Ptrh2, Ptrhd1, Rgn, Rpe65, Siae, Tars2, Tnfaip6, Vars1, Vars2

Identifier: GO:0052689
Parent terms: is a hydrolase activity, acting on ester bonds
Child terms with annotated genes: aminoacyl-tRNA deacylase activity (13); 1-alkyl-2-acetylglycerophosphocholine esterase activity (8); peptidyl-tRNA hydrolase activity (5); arylesterase activity (6); cholinesterase activity (2); gluconolactonase activity (1); A2-type glycerophospholipase activity (33); sterol ester esterase activity (9); triacylglycerol lipase activity (21); 6-phosphogluconolactonase activity (2); fatty-acyl-ethyl-ester synthase activity (1); short-chain carboxylesterase activity (8); lactonohydrolase activity (3); monoacylglycerol lipase activity (17); methylumbelliferyl-acetate deacetylase activity (2); acetylalkylglycerol acetylhydrolase activity (2); acylcarnitine hydrolase activity (1); alpha-amino-acid esterase activity (1); galactolipase activity (1); dihydrocoumarin hydrolase activity (1); retinyl-palmitate esterase activity (22); acyloxyacyl hydrolase activity (1); protein methylesterase activity (1); all-trans-retinyl-ester hydrolase, 11-cis retinol forming activity (1); O-acetyl-ADP-ribose deacetylase activity (3); diphthine methylesterase activity (1); heparan sulfate N-deacetylase activity (3); trans-permethrin hydrolase activity (2); mycophenolic acid acyl-glucuronide esterase activity (1); B-type glycerophospholipase activity (1); carboxylesterase activity (26); FAHFA hydrolase activity (3); A1-type glycerophospholipase activity (33); palmitoleyl hydrolase activity (1)
